Organism: Homo sapiens
Source: Harmonizome dataset DGIdb Drug Targets 2026
Set type: drug
Association: protein-drug associations by data aggregation and curation
Measurement: association by data aggregation

Genes (12):
ACE, MYO9B, SST, GNRH1, MMP12, SERPINE1, DPP4, NOS2, CYP19A1, AGTR1, PIK3CG, EHMT2

Gene list: CAPTOPRIL
A L-proline derivative in which L-proline is substituted on nitrogen with a (2S)-2-methyl-3-sulfanylpropanoyl group. It is used as an anti-hypertensive ACE inhibitor drug. (Chemical Entities of Biological Interest Ontology, CHEBI_3380)
Link: https://dgidb.org/results?searchType=drug&searchTerms=CAPTOPRIL
